Organism: Homo sapiens
Source: Enrichr library Rummagene transcription factors
Set type: gene sets mined from supplementary tables of open-access papers
Resource: https://rummagene.com/

Genes (1852):
A4GALT, AASDH, ABCA3, ABCA5, ABCB11, ABCC1, ABHD17A, ABHD2, ACBD7, ACD, ACTR6, ACVR2B, ADAM15, ADAM19, ADAM9, ADGRE1, ADGRL2, ADGRV1, ADK, ADRM1, AEBP1, AGAP3, AGL, AGTPBP1, AGTRAP,
AHI1, AHNAK2, AIDA, AIMP1, AIP, AJAP1, AK1, AK5, AKAP11, AKAP9, AKT1, ALG12, ALG3, ALKBH4, ALMS1, ALOX5AP, ALYREF, AMN1, ANAPC10, ANAPC13, ANAPC4, ANGPT1, ANK1, ANKIB1, ANKRD1,
ANKRD12, ANKRD13D, ANKRD26, ANKRD46, ANKRD49, ANKRD50, ANLN, ANPEP, ANTKMT, ANTXR1, ANTXR2, ANXA1, AP1S2, AP3D1, AP5Z1, APBA3, APC, APRT, ARAP2, ARAP3, ARFGAP1, ARFGEF1, ARFRP1, ARHGAP18, ARHGAP29,
ARHGAP42, ARHGAP45, ARHGDIA, ARID2, ARID3A, ARID4A, ARID4B, ARL14EP, ARL2, ARL6, ARL6IP4, ARMC6, ARPC3, ASB6, ASF1A, ASNSD1, ASPHD1, ASPM, ASPSCR1, ASS1, ATAD2, ATAD3A, ATAD3B, ATAD3C, ATAD5,
ATG2B, ATG4D, ATG5, ATM, ATP11C, ATP13A2, ATP2B1, ATP5F1C, ATP5F1D, ATP5MF, ATP5MJ, ATP5MK, ATP5PB, ATP5PO, ATP6V0D1, ATP6V0E2, ATRX, ATXN2L, AURKAIP1, AXL, AZI2, B2M, B3GAT3, B3GNT5, B4GALT2,
B4GALT7, BAD, BAG2, BAZ2A, BAZ2B, BBIP1, BCHE, BCL2A1, BCL7C, BCR, BDH2, BEND3, BET1L, BGN, BIN1, BIRC2, BIRC6, BLOC1S2, BLTP1, BLVRB, BLZF1, BNIP3, BOD1L1, BOK, BOLA3,
BOP1, BORA, BPTF, BRAT1, BRCA1, BRD10, BRF1, BRIP1, BRMS1, BRWD1, BRWD3, BSG, BTBD2, BTBD8, BTF3L4, BZW1, C1GALT1C1, C1QTNF1, C2CD2, C2CD5, C3, CA14, CAAP1, CACNA2D1, CACTIN,
CAMSAP2, CAND2, CAPN7, CAPNS1, CAPRIN2, CARD10, CARD11, CARMIL2, CASP2, CASP8AP2, CAVIN3, CBARP, CBX3, CCDC112, CCDC122, CCDC124, CCDC15, CCDC152, CCDC167, CCDC18, CCDC186, CCDC190, CCDC191, CCDC22, CCDC28A,
CCDC82, CCDC90B, CCNC, CCNE2, CCNI, CCNT2, CCP110, CCT2, CD109, CD151, CD2AP, CD320, CD46, CD82, CDC34, CDC37, CDC42, CDC42BPA, CDC42BPB, CDC42EP1, CDC42EP2, CDC42EP4, CDCA2, CDH4, CDK1,
CDK10, CDK16, CDK2AP2, CDKN3, CDT1, CENPB, CENPC, CENPE, CENPF, CENPI, CENPK, CENPQ, CENPU, CENPX, CEP112, CEP120, CEP128, CEP135, CEP152, CEP162, CEP170, CEP290, CEP295, CEP350, CEP55,
CEP57, CEP63, CEP70, CEP83, CEP85L, CFAP54, CFTR, CHAC1, CHAC2, CHCHD6, CHD1, CHD2, CHD3, CHD9, CHM, CHML, CHMP5, CHRNA1, CHRNA10, CHURC1, CIAO2A, CIAO3, CIBAR1, CIP2A, CISD1,
CIZ1, CKAP2L, CKS2, CLDND1, CLEC5A, CLGN, CLK1, CLOCK, CLPP, CLTB, CLUH, CMC2, CMTM4, CNIH4, CNOT12, CNTRL, COA5, COA6, COCH, COG6, COL12A1, COL1A1, COL6A1, COL6A2, COL6A3,
COL7A1, COMMD10, COMMD2, COMMD5, COMMD6, COMMD8, COMT, COPE, COPS2, COPS4, COQ4, CORO1B, COX6C, COX7B, COX7C, COXFA4, CPED1, CPLANE1, CPNE7, CPSF7, CRBN, CREB3L1, CREM, CRIP2, CROCC,
CRYBG3, CS, CSF1, CSF2, CSK, CSMD3, CSNK1G2, CST3, CTBP1, CTNNAL1, CTSD, CTSK, CUL4B, CUL5, CUX1, CWC15, CWC22, CWC27, CWF19L2, CXCL1, CXCL2, CXCL3, CYB5R3, CYBA, CYBRD1,
CYC1, CYRIA, CYSTM1, DAPK3, DBF4, DBI, DBN1, DBNDD1, DCAF13, DCAF15, DCLRE1A, DCPH1, DCUN1D1, DDA1, DDT, DDTL, DDX1, DDX46, DDX49, DDX54, DDX60, DEAF1, DEDD2, DEK, DENND10,
DENND10P1, DENND1B, DENND2B, DENND4A, DENND5B, DEPDC1, DEPDC1B, DEPDC7, DGCR6, DGCR6L, DGKA, DGKZ, DHX29, DHX30, DHX34, DHX36, DHX37, DIAPH1, DICER1, DLG1, DLGAP5, DMWD, DMXL1, DMXL2, DNA2,
DNAAF11, DNAAF5, DNAH14, DNAJB12, DNAJB14, DNAJB4, DNAJB9, DNAJC13, DNAJC19, DNAJC2, DNAJC5, DNM1, DNMT1, DNPH1, DNTTIP2, DOCK11, DOCK7, DOHH, DOP1B, DPH1, DPM1, DPP7, DPP8, DRAP1, DSG2,
DUS1L, DUS3L, DUSP7, DVL1, DVL1P1, DYNC2H1, DYNC2I2, DYNC2LI1, DYNLRB1, DYNLT3, DYSF, E2F4, E4F1, ECE1, ECHDC1, EDEM1, EDEM3, EDF1, EEA1, EEF2, EEIG2, EFCAB3, EFCAB7, EFEMP2, EFHD2,
EGFL7, EGR1, EHD2, EIF2S2, EIF3E, EIF3G, EIF3M, EIF4E, EIF4EBP1, EIF5B, ELMOD2, ELOB, ELOC, ELOVL6, EMC10, EMC2, EML5, ENG, ENPP4, ENY2, EP400, EPG5, EPHB2, EPHB4, EPS8L2,
ERBIN, ERCC6L2, ERCC8, ERF, ERGIC2, ERI2, ERN1, ESCO1, ESF1, ESRP1, ESRRA, ETAA1, ETFB, EVI2A, EVI5, EVI5L, EXOSC4, EXOSC5, EXTL2, F8, FAAP100, FABP5, FABP5P3, FADS3, FAM135A,
FAM161A, FAM168A, FAM169A, FAM222B, FAM229B, FAM241B, FAM89B, FANCB, FANCM, FAP, FAR1, FARSA, FASTK, FASTKD1, FAT3, FAT4, FAU, FBLN1, FBXL13, FBXL15, FBXL19, FBXO28, FBXO4, FBXW5, FDX2,
FDXR, FER, FGF13, FGF5, FGFBP1, FGFR1, FGFR1OP2, FHOD3, FILIP1L, FIS1, FKBP3, FKBP8, FLYWCH2, FMN1, FN1, FNBP4, FOSL1, FOSL2, FPGS, FRAS1, FRYL, FSCN1, FSTL3, FTL, FUNDC2,
FUS, FXR1, FXYD5, FZR1, G0S2, G2E3, G6PC3, GADD45GIP1, GALK1, GALNT1, GALNT10, GATAD2A, GATD1, GBF1, GBP1, GBP2, GBP3, GCA, GCC2, GDAP2, GDF15, GEMIN2, GEN1, GFER, GFM2,
GGH, GGT1, GGT2P, GGT3P, GGTLC1, GGTLC2, GGTLC3, GIN1, GIPC1, GIT1, GLI2, GLMP, GLRX, GMNN, GNA11, GNA12, GNA15, GNAS, GNG7, GNL3, GNL3L, GNPDA2, GNPTAB, GOLGA3, GOLGA4,
GOLGB1, GPAA1, GPC1, GPIHBP1, GPR180, GPS1, GPSM2, GPX4, GRAMD1A, GRAMD1C, GRINA, GRK2, GRK6, GSE1, GSK3A, GSKIP, GSN, GSTP1, GTF2F2, GTF2H5, GTF3A, GTF3C5, GUCY1A2, GUK1, GXYLT1,
H1-10, H1-4, H2AC12, H2AC20, H2AC4, H2AC7, H2AC8, H2AJ, H2BC13, H3C13, H3C14, H3C15, H3C2, H4C1, H4C11, H4C12, H4C13, H4C14, H4C15, H4C16, H4C2, H4C3, H4C4, H4C5, H4C6,
H4C8, H4C9, HAGH, HAGHL, HAT1, HAUS1, HAUS6, HAUS7, HCN2, HDAC11, HDAC6, HEATR5A, HECTD1, HECTD3, HGH1, HIC2, HIGD1A, HINT1, HIP1R, HIPK2, HIRIP3, HMGA1, HMGB1, HMGB2, HMGCS1,
HMGN5, HMMR, HNRNPA0, HNRNPU, HNRNPUL1, HNRNPUL2, HOMER3, HOXB9, HPF1, HPS3, HSBP1, HSP90AA1, HSP90AA4P, HSPA13, HSPA5, HSPB1, HSPBP1, HYAL2, HYI, ICAM1, ICE2, ID1, IDH3G, IFI30, IFI44,
IFITM2, IFITM3, IFRD2, IGF2BP1, IGFBP2, IGFBP3, IGSF23, IKBKE, IL11, IL11RA, IL18, IL1B, IMPA1, INO80E, INTS1, INTS11, IQCJ, IREB2, IRF2BP1, IRF3, IRGQ, ISG15, ISOC2, ISYNA1, ITGA1,
ITGAE, ITGB3, ITM2C, ITSN2, JARID2, JDP2, JMJD1C, JMJD4, JMJD7, JMJD8, JUNB, KATNB1, KATNBL1, KBTBD8, KCNAB2, KCNG1, KCNJ12, KCNJ18, KCTD17, KCTD3, KCTD4, KDELR1, KHSRP, KIAA2013, KIF11,
KIF13B, KIF14, KIF1C, KIF20B, KIF21A, KIF2A, KIF3A, KIF3C, KIF5B, KIFC3, KIRREL1, KISS1, KITLG, KLF12, KLF9, KLHL17, KLHL28, KLHL35, KLRC2, KLRC4, KNL1, KNTC1, KRCC1, KRIT1, KRR1,
KTN1, KYAT3, LACC1, LAMTOR3, LAMTOR4, LARP1, LARP7, LCORL, LDHB, LEPR, LGALS1, LIF, LIFR, LIG4, LIMCH1, LIMD2, LIMK1, LIN9, LLGL1, LMAN2, LMBRD2, LMF2, LMNA, LMNB2, LONP1,
LOXL1, LRFN4, LRP5, LRPAP1, LRPPRC, LRRC14, LRRC34, LRRC40, LRRC45, LRRIQ1, LRTM3, LRWD1, LSM3, LSM5, LSM7, LSM8, LTBP3, LTBR, LTN1, LTV1, LUC7L3, LY96, LYRM1, LYSMD3, LYST,
LZTR1, LZTS2, MACROD1, MAD2L1, MAFG, MAFK, MAGOH, MAGOHB, MANEA, MAP1A, MAP1B, MAP1LC3B, MAP1LC3B2, MAP2K5, MAP3K11, MAP3K2, MAP4, MAP4K2, MAP9, MAPK12, MAPK1IP1L, MAPK8, MARCHF7, MARK4, MATN2,
MAVS, MAZ, MBD3, MBNL2, MBNL3, MBOAT2, MBTPS2, MCAT, MCEE, MCM5, MCM8, MCRIP1, MCRIP2, MCTS1, MDFI, MDH1, MDK, MED13, MED16, MED21, MED29, MEF2D, MEN1, METAP2, METRN,
METTL18, METTL26, METTL5, MFAP2, MFGE8, MFN1, MFSD12, MGA, MIB2, MICAL2, MICALL1, MICOS10, MID1IP1, MIDEAS, MIPOL1, MIS18BP1, MLF1, MLLT3, MLST8, MMADHC, MME, MMP16, MMP2, MMS22L, MNDA,
MNS1, MNT, MOB2, MON1A, MON2, MORC3, MOSPD1, MOV10, MPDZ, MPG, MPHOSPH10, MPHOSPH9, MPST, MPV17L2, MRC1, MRC2, MRPL13, MRPL23, MRPL28, MRPL3, MRPL32, MRPL38, MRPL4, MRPL41, MRPL42,
MRPL47, MRPL50, MRPL54, MRPL55, MRPS18A, MRPS18C, MRPS22, MRPS23, MSH2, MT-CO1, MT-CO2, MT-CO3, MT-ND6, MT1X, MT2A, MTERF3, MTFP1, MTG2, MTLN, MTMR4, MTSS2, MTX3, MUS81, MVB12A, MVD,
MVP, MYBBP1A, MYBL2, MYCBP2, MYG1, MYL4, MYL6B, MYNN, MYO10, MYO9A, N4BP2, N4BP2L2, N4BP3, NAA20, NAA38, NACC1, NAGPA, NAP1L5, NAPB, NAV1, NBEA, NBEAL2, NBN, NCAPG, NCAPH2,
NCDN, NCKAP1, NCKAP1L, NCLN, NDN, NDUFA11, NDUFA13, NDUFA5, NDUFAF4, NDUFB1, NDUFB3, NDUFB5, NDUFB7, NDUFS4, NDUFS5, NDUFS6, NDUFS7, NDUFS8, NDUFV1, NECTIN2, NEDD1, NEK1, NEK2, NEK7, NELFA,
NELFB, NEMF, NES, NEXN, NFE2L2, NFIC, NFKB2, NFKBIA, NFKBIE, NFU1, NFYB, NHERF1, NHERF2, NIBAN2, NIFK, NIN, NINJ1, NIPBL, NIPSNAP3A, NIPSNAP3B, NKTR, NLGN1, NLRP1, NMD3, NME3,
NME7, NOB1, NOC3L, NOC4L, NOL12, NOL3, NOL8, NOP10, NOP58, NOSIP, NOXO1, NR1H2, NR2F6, NRAS, NRIP1, NRSN2, NSA2, NSMCE4A, NSRP1, NTHL1, NTMT1, NTN4, NUBP2, NUCB2, NUDCD1,
NUDT12, NUDT22, NUF2, NUMB, NUP107, NUP210, NUP58, NXF1, OAF, OAZ1, OBI1, OCRL, ODF2L, ODR4, OGA, OGFOD3, ONECUT2, OPA1, ORC3, ORC4, ORC5, OSBPL5, OSBPL8, OSGIN1, OSTC,
OTUD3, OTULINL, OXR1, OXSM, P2RY6, P3H2, P4HA1, PABPC1, PABPC3, PACS1, PACS2, PACSIN3, PAFAH1B3, PAIP2, PAPOLA, PAQR4, PARP10, PARPBP, PARVA, PATL1, PAXX, PBDC1, PC, PCID2, PCM1,
PDCD10, PDE1C, PDE2A, PDE7B, PDGFRB, PDIK1L, PDLIM4, PDLIM7, PDS5A, PECAM1, PEMT, PES1, PET100, PEX16, PFDN4, PFKL, PGAP6, PGF, PGLS, PHF3, PHIP, PHPT1, PHTF2, PIBF1, PIGA,
PIGK, PIGQ, PIK3C2A, PIK3CA, PIK3R2, PIN1, PITPNC1, PITPNM1, PKD2L1, PKMYT1, PKN1, PLA2G4A, PLAUR, PLBD1, PLCB3, PLCB4, PLCD3, PLCE1, PLCZ1, PLD2, PLEKHA4, PLEKHJ1, PLEKHM2, PLK4, PLS3,
PLXNB2, PMAIP1, PML, PNMA2, PNN, PNPLA6, PNPLA8, PODXL, POLD1, POLE2, POLG2, POLK, POLM, POLQ, POLR1A, POLR2E, POLR2I, POLR2J, POLR2J2, POLR2J3, POLR2K, POLR2L, POLR3G, POLRMT, POMT2,
POR, POT1, PPA2, PPIG, PPIL3, PPIP5K1, PPIP5K2, PPM1F, PPP1R12C, PPP1R14B, PPP1R14C, PPP1R15A, PPP1R35, PPP1R37, PPP1R9B, PPP2R3A, PPP2R3C, PPP6R2, PRAF2, PRDX2, PRDX5, PRICKLE1, PRICKLE3, PRKACA, PRKACB,
PRKAR1B, PRMT1, PRMT3, PROS1, PRP4K, PRPF18, PRPF40A, PRSS12, PSMA2, PSMA3, PSMA4, PSMC6, PSMD8, PTAR1, PTBP2, PTCH2, PTER, PTGES2, PTMA, PTMS, PTOV1, PTPN13, PTPN4, PTRH2, PTS,
PUF60, PUS7L, PUSL1, PXN, PYHIN1, PYROXD1, R3HCC1L, R3HDM2, R3HDM4, RAB1B, RAB1C, RAB5IF, RABEP2, RABGAP1, RABGGTB, RABL6, RAC2, RAC3, RAD23A, RAD50, RAD51AP1, RAI14, RALGAPA1, RANBP10, RANBP2,
RANBP6, RARS2, RASA1, RASSF8, RAVER1, RB1CC1, RBAK, RBBP6, RBBP8, RBIS, RBM34, RBM38, RBM41, RBM42, RBX1, RCC1L, RCE1, RCHY1, RCN2, RECQL, RECQL4, RESF1, REV3L, REXO1, RGS14,
RGS3, RGS4, RGS9, RHOC, RHOG, RHOT2, RIC8A, RICTOR, RIDA, RIF1, RIN1, RIPOR1, RMI1, RND3, RNF166, RNF6, RNMT, RO60, ROBO4, ROCK1, ROCK2, ROS1, RPA3, RPAP2, RPAP3,
RPF2, RPGRIP1L, RPL18A, RPL19, RPL21, RPL22L1, RPL23, RPL24, RPL26, RPL26L1, RPL27, RPL31, RPL34, RPL35A, RPL36, RPL37, RPL39, RPL39L, RPL5, RPL7, RPL7A, RPL8, RPLP2, RPP25, RPS10,
RPS15, RPS15A, RPS17, RPS19BP1, RPS20, RPS25, RPS26, RPS26P11, RPS27, RPS27A, RPS27L, RPS3A, RPS6KB2, RPS7, RPUSD1, RRAD, RRM2B, RRP7A, RRP7BP, RRP9, RSF1, RUMY1, RUMY2, RUMY3, RUMY4,
RUSF1, RUVBL2, S100A11, S100A3, SAA1, SAA2, SACK1G, SAFB, SAMD1, SAMD10, SAMTOR, SAR1B, SAXO6, SBF1, SC5D, SCAF1, SCAF11, SCAMP4, SCARF2, SCFD1, SCLT1, SCO2, SCP2, SCYL1, SCYL2,
SDC1, SDC3, SDF2L1, SDF4, SEC11A, SEC22A, SECISBP2L, SELENOO, SELENOT, SEM1, SEMA3A, SEMA5A, SEMA6B, SENP7, SEPTIN10, SEPTIN7, SEPTIN9, SERPINA1, SERPINI1, SETD1B, SETX, SF3A1, SF3A2, SF3B4, SF3B5,
SF3B6, SFN, SGO1, SGO2, SGSM3, SGTA, SH2B1, SH2B3, SH3BGRL3, SH3GL1, SH3GLB2, SHBG, SHISA2, SHISA5, SHKBP1, SHLD2, SHOC2, SIGIRR, SIGLEC15, SIPA1, SIRAL2, SIVA1, SKAP1, SKIC3, SLC16A3,
SLC22A15, SLC25A1, SLC25A10, SLC25A23, SLC25A36, SLC25A39, SLC2A13, SLC30A9, SLC35A1, SLC37A1, SLC38A10, SLC39A10, SLC39A13, SLC4A2, SLC4A8, SLC51B, SLC7A5, SLC9A1, SLCO1B1, SLCO1B3, SLCO1B7, SLCO4A1, SLF2, SLIRP, SLIT3,
SLK, SLTM, SLX9, SMARCA1, SMARCA5, SMARCC2, SMC1A, SMC2, SMC3, SMC4, SMC5, SMC6, SMCHD1, SMG1, SMG6, SMG7, SMG9, SMIM19, SMOX, SMPD2, SMTN, SNAPC2, SNRPA1, SNRPE, SNRPG,
SNRPGP15, SNX10, SNX13, SNX14, SNX2, SNX6, SORBS3, SOX12, SP100, SP3, SPDL1, SPHK1, SPINDOC, SPNS1, SPSB3, SPTBN1, SPTBN2, SREK1, SRGAP2, SRGN, SRM, SRP9, SRRM2, SSB, SSNA1,
SSR4, SSX2IP, ST3GAL6, ST6GALNAC3, ST6GALNAC4, STAG1, STAG2, STC2, STEAP1, STEAP1B, STEAP3, STK11, STK25, STOML1, STRN3, STRN4, STUB1, STXBP1, STXBP2, STXBP3, STXBP4, SUB1, SUCLA2, SUCO, SUGT1,
SULF1, SUSD6, SUV39H2, SYDE2, SYNE2, SYNGR2, SYNJ1, SYNPO, SYNPO2, SYTL2, TAB1, TAF10, TAF1D, TAF6, TAF7, TAGLN, TALDO1, TANC2, TANK, TAOK1, TAOK3, TARBP2, TASOR, TATDN1, TAX1BP1,
TBC1D15, TBC1D23, TBCB, TBCC, TBK1, TBL3, TCEAL9, TCF12, TEFM, TELO2, TEP1, TET1, TEX15, TEX30, TFCP2L1, TGDS, TGFB1, TGFBI, TGOLN2, THAP12, THAP2, THAP4, THEM6, THOC1, THOC2,
THOP1, THSD1, THUMPD2, TIA1, TIMM17A, TIMM17B, TIMM44, TIMP1, TIMP2, TIPRL, TM4SF1, TMC6, TMEM115, TMEM126B, TMEM129, TMEM131, TMEM132A, TMEM141, TMEM178A, TMEM222, TMEM250, TMEM259, TMEM268, TMEM51, TMEM54,
TMEM63B, TMF1, TMSB10, TMTC3, TMUB1, TNFRSF12A, TNIP1, TNIP2, TNNT1, TNPO1, TNRC6C, TOB2, TOM1, TOMM40, TOMM5, TOMM6, TONSL, TOP2A, TOP2B, TOPBP1, TOPORS, TOR2A, TOR4A, TP53, TP53I13,
TP53INP2, TPM2, TPP1, TPR, TPRA1, TPRKB, TPRN, TPT1, TPT1P8, TRABD, TRAF1, TRAF2, TRAF4, TRAF7, TRAM2, TRAPPC1, TRAPPC11, TRAPPC13, TRAPPC5, TRHDE, TRIM16, TRIM16L, TRIM23, TRIM25, TRIM47,
TRIP11, TRIP6, TRMT1, TRMT11, TRMT13, TRMT2A, TRMT61A, TRPC6, TRPM2, TRPM7, TSGA10, TSLIG1, TSPAN4, TSPO, TSPYL5, TSR3, TSSC4, TTC14, TTC21B, TTC3, TTC32, TTC33, TTK, TTLL12, TUBB3,
TUBG1, TUG1, TUT7, TVP23B, TVP23C, TVP23C-CDRT4, TWF1, TWF2, TWIST1, TXN, TXNDC16, TXNDC17, TXNIP, TXNRD1, U2AF2, U2SURP, UACA, UBA3, UBA5, UBA6, UBALD2, UBE2S, UBE2W, UBL4A, UBR2,
UBR3, UBTD1, UBXN1, UBXN4, UBXN6, UBXN7, UCHL3, UFL1, UFM1, UGGT2, UHRF1, UHRF2, UNC93B1, UNKL, UPF2, UPF3B, UQCC3, UQCRB, UQCRH, UQCRHL, UROD, USP1, USP15, USP16, USP25,
USP34, USP38, USP47, USP53, USPL1, UTRN, VAV2, VBP1, VCAN, VEPH1, VPS13A, VPS13B, VPS13C, VPS29, VPS45, VPS50, VPS51, VPS54, WASF2, WASHC3, WASHC4, WBP2, WBP4, WDFY1, WDHD1,
WDR13, WDR19, WDR75, WDTC1, WIZ, WTIP, WWC1, XRCC4, XRN1, XYLT2, YDJC, YEATS4, YIPF2, YJU2B, YLPM1, YOD1, YTHDC2, ZBTB11, ZBTB14, ZBTB17, ZBTB26, ZBTB37, ZBTB41, ZBTB42, ZBTB6,
ZBTB7B, ZC2HC1A, ZC3H12A, ZC3H15, ZC3H7B, ZDHHC12, ZDHHC17, ZDHHC20, ZDHHC21, ZEB1, ZFAND1, ZFAND2B, ZFC3H1, ZFP36L1, ZFP36L2, ZFP90, ZFPL1, ZFTRAF1, ZFYVE16, ZGPAT, ZGRF1, ZHX1, ZMAT1, ZMAT5, ZMYM2,
ZNF107, ZNF12, ZNF124, ZNF136, ZNF146, ZNF148, ZNF180, ZNF205, ZNF208, ZNF219, ZNF22, ZNF23, ZNF235, ZNF267, ZNF268, ZNF277, ZNF292, ZNF335, ZNF384, ZNF397, ZNF420, ZNF483, ZNF484, ZNF507, ZNF511,
ZNF518A, ZNF521, ZNF574, ZNF592, ZNF593, ZNF598, ZNF638, ZNF644, ZNF654, ZNF670, ZNF729, ZNF787, ZNF800, ZNF878, ZNF880, ZNF91, ZNF99, ZNG1A, ZNG1B, ZNG1C, ZNG1E, ZNG1F, ZNRD2, ZRANB2, ZRANB3,
ZWILCH, ZZZ3

Set: PMC9529122-pone.0274785.s002.xlsx-S1 Table-S1A Table Differentially Expressed Genes In HeyA8 Overexpressin ZNF521 Vs HeyA8 Control Cells ZNF521
Study: PMC9529122
